Gene set: DG(18:4(6Z,9Z,12Z,15Z)/18:3(6Z,9Z,12Z)/0:0)
Species: Homo sapiens
Database: Harmonizome dataset HMDB Metabolites of Enzymes
Link: http://www.hmdb.ca/metabolites/HMDB07336
Set type: metabolite
Association: protein-metabolite associations by manual literature curation
Measurement: association by literature curation

Genes (120):
AGK, AKAP13, ARAF, ARHGAP29, ARHGAP45, ARHGEF2, ARHGEF28, AWAT1, AWAT2, BRAF, CDC42BPA, CDC42BPB, CDC42BPG, CDIPT, CDS1, CDS2, CEL, CHN1, CHN2, CHPT1, CIT, DAGLA, DAGLB, DEF8, DGAT1,
DGAT2, DGAT2L6, DGKA, DGKB, DGKD, DGKE, DGKG, DGKH, DGKI, DGKK, DGKQ, DGKZ, GAL3ST1, GMIP, KSR1, KSR2, LIPC, LIPE, LIPF, LIPG, LPL, MOGAT1, MOGAT2, MOGAT3, MYO9A,
MYO9B, PCYT1A, PDZD8, PGS1, PITPNM1, PLCB1, PLCB2, PLCB3, PLCB4, PLCD1, PLCD3, PLCD4, PLCE1, PLCG1, PLCG2, PLCH1, PLCH2, PLCZ1, PLEKHM1, PLEKHM1P1, PLEKHM3, PLPP1, PLPP2, PLPP3, PNLIP,
PNLIPRP1, PNLIPRP2, PNLIPRP3, PNPLA2, PNPLA3, PNPLA4, PRKCA, PRKCB, PRKCD, PRKCE, PRKCG, PRKCH, PRKCI, PRKCQ, PRKCZ, PRKD1, PRKD2, PRKD3, RACGAP1, RAF1, RAPGEF2, RASGRP1, RASGRP2, RASGRP3, RASGRP4,
RASSF1, RASSF5, ROCK1, ROCK2, SGMS1, SGMS2, SNTG1, STAC, STAC2, STAC3, TNS2, TRPC3, TRPC6, TRPC7, UNC13A, UNC13B, UNC13C, VAV1, VAV2, VAV3
